Organism: Mus musculus
Source: Gene Ontology annotations
Aspect: biological process
Evidence codes: ISO sequence orthology

Genes annotated directly (1):
- Syt11 (synaptotagmin XI): involved in, ISO

GO term: negative regulation of synaptic vesicle endocytosis
Any process that stops, prevents or reduces the frequency, rate or extent of synaptic vesicle endocytosis.
Identifier: GO:1900243
Synonyms: down regulation of synaptic vesicle endocytosis; down-regulation of synaptic vesicle endocytosis; downregulation of synaptic vesicle endocytosis
Parent terms: is a negative regulation of endocytosis; is a regulation of synaptic vesicle endocytosis; is a negative regulation of synaptic vesicle recycling
Regulates: negatively regulates synaptic vesicle endocytosis
